PMC3564262-msb201274-s2.xls-Fig1 Changed Genes RNAPII-up 4H
Homo sapiens, Enrichr library Rummagene signatures

Study: PMC3564262
Set type: gene sets mined from supplementary tables of open-access papers
Resource: https://rummagene.com/

Labelled up (316):
ABCA4, ABCG8, ABHD11, ABHD3, ACP3, AGFG2, AGO4, AGR2, AHR, ANGPTL1, ANKRD37, APOBEC3B, APOBEC3D, APOBEC3F, APOBEC3G, APOBEC3H, APOO, ARHGAP1, ARHGAP27, ARHGAP29, ARHGEF12, ARHGEF3, ARID5B, ARTN, ASB7,
ASCL2, ATG14, ATOSA, ATP8A1, ATXN1, B4GALNT3, BACH1, BCL6, BCR, BDNF, BET1, BIN2, BNIP3, BNIP5, CARMIL3, CASP9, CBLB, CBLN3, CCDC34, CCL20, CCNG2, CD177, CD59, CDC14A, CDCA7L,
CFD, CFTR, CHAD, CIB3, CITED2, CLTB, CNTD1, CORO1A, COX7A2L, CPA5, CRIPT, CSNK2B, CTDSP2, CTDSPL, CTNNA1, CTRB1, CTRB2, CYP24A1, CYP2S1, CYP39A1, CYSTM1, DAAM1, DAXX, DDAH1, DDI2,
DIO3, DOCK8, DOLK, DPY30, DPYSL2, DSP, DSPP, DUSP18, DUSP5, DYNLL1, DYNLRB1, EBPL, EFNA3, EIF4E3, EPS8L3, ERBB3, ERCC5, ERN1, ESR2, ETHE1, FAM114A1, FBLN1, FBXL12, FBXO30, FBXO32,
FBXO38, FEM1C, FHDC1, FOXP1, FRMD8, FRMD8P1, FXYD3, GADD45B, GALR1, GDA, GLCCI1, GLUD1, GLUD2, GNPDA1, GOLPH3L, GTF3A, GTF3C2, GXYLT2, H3C13, H3C14, H3C15, HAS2, HERPUD1, HIGD2A, HIGD2B,
HNF1A, HNMT, HOMER1, HOXC8, HSD17B1, HSD17B11, HSPA1L, HSPA2, ICA1, IER5, IER5L, IGF1, IGF1R, INTS6, IRS1, IRS2, ITGB8, JAK1, KBTBD3, KCTD21, KIAA0040, KLF3, KLF5, KLF6, KLHL23,
KLHL36, KLK10, KRT10, KRT19, LFNG, LGALS8, LGI4, LGR4, LGR5, LIPH, LITAF, LPXN, LRRC10, LSM4, LURAP1L, LYSET, MAB21L3, MAGI1, MAML3, MAMSTR, MAT2B, MBTPS1, MEGF9, MIGA1, MIPEP,
MLLT3, MRPL2, MRPL53, MTNR1A, MXI1, MXRA7, NAT1, NAT2, NEBL, NEDD4L, NFKBIB, NME4, NR1H3, NXPE2, OPTN, OR51B2, OR9I1, PAPSS1, PCMTD1, PCMTD2, PDLIM5, PDZK1IP1, PERP, PIK3CA, PISD,
PLA2G6, PLAAT3, PLCG2, PMAIP1, POP4, PPP1R11, PRM3, PROCR, PRR15, PRR5L, PTPRC, PTTG1IP, QRICH2, RAB25, RAB30, RAB37, RAB40A, RAB40AL, RAB40B, RAB43, RAB9A, RALGDS, RALGPS2, RAPGEF1, RARG,
RASAL1, RASGEF1B, RERE, RETREG1, RHOBTB1, RICTOR, RIOK3, RPA3, RPL28, RPS6KB2, S100A6, SAT1, SCARA3, SCARF1, SCRN1, SDR16C5, SDR39U1, SELENOP, SERTAD3, SESN3, SFI1, SFRP5, SH3GLB1, SHLD1, SLC16A5,
SLC1A1, SLC27A4, SLC39A2, SLC43A2, SLC52A1, SLC52A2, SLC5A3, SLC61A1, SLC6A8, SLC7A8, SMPDL3A, SNAP23, SORBS3, SPARC, SPATA24, SPINK1, SPINT1, SPRR2A, SPRR2B, SPRR2D, SPRR2E, SPRR2F, SPRR2G, SPTSSB, SRP14,
STAG3, STK38, SYNE2, TAS2R16, TBCE, TBCEL, TCF12, TCP11L2, TDP2, TFPI, TGFB1I1, TGFBR2, TLR3, TM2D3, TM4SF1, TMEM106C, TMEM234, TMEM50A, TMEM59, TMEM60, TNFAIP8, TNS4, TOR1AIP2, TP73, TPP1,
TRAK2, TRAPPC6B, UBB, UBE2D1, UCP3, UPB1, VAMP8, VPS52, WASHC3, WIPI2, WNT16, XTBD1, ZBTB22, ZFPL1, ZNF821, ZNF830
